# late viral transcription (GO:0019086)

Organism: Homo sapiens
Source: miEAA, GO Annotations indirect mature

microRNAs (185):
hsa-miR-6811-3p, hsa-miR-548at-5p, hsa-miR-598-5p, hsa-miR-6878-3p, hsa-miR-507, hsa-miR-5001-3p, hsa-miR-1249-5p, hsa-miR-362-3p, hsa-miR-302d-5p, hsa-miR-98-5p, hsa-let-7d-5p, hsa-miR-6888-3p, hsa-miR-4280, hsa-miR-93-3p, hsa-miR-607, hsa-miR-711, hsa-let-7f-5p, hsa-miR-3664-5p, hsa-miR-3668, hsa-miR-4469, hsa-miR-22-5p, hsa-miR-6804-3p, hsa-miR-8485, hsa-miR-27a-3p, hsa-miR-4699-5p,
hsa-miR-155-5p, hsa-miR-4668-3p, hsa-miR-544a, hsa-miR-569, hsa-miR-5682, hsa-miR-1343-5p, hsa-miR-6515-5p, hsa-miR-125a-5p, hsa-miR-211-3p, hsa-miR-3680-3p, hsa-miR-4790-3p, hsa-miR-5580-3p, hsa-miR-2116-5p, hsa-miR-6797-5p, hsa-miR-7852-3p, hsa-let-7c-5p, hsa-miR-302b-5p, hsa-miR-15b-5p, hsa-miR-8088, hsa-miR-4282, hsa-miR-1827, hsa-miR-3674, hsa-miR-3940-3p, hsa-miR-200c-3p, hsa-miR-423-3p,
hsa-miR-3924, hsa-miR-345-3p, hsa-miR-4667-3p, hsa-miR-4633-5p, hsa-miR-1295b-5p, hsa-miR-585-5p, hsa-miR-329-3p, hsa-miR-548a-3p, hsa-miR-214-5p, hsa-miR-204-5p, hsa-miR-1178-3p, hsa-miR-6760-5p, hsa-miR-877-5p, hsa-miR-4319, hsa-miR-2114-5p, hsa-miR-198, hsa-miR-939-5p, hsa-miR-16-5p, hsa-miR-15a-5p, hsa-miR-5011-5p, hsa-miR-4682, hsa-miR-3927-3p, hsa-miR-4443, hsa-miR-99a-5p, hsa-miR-29a-3p,
hsa-miR-223-5p, hsa-miR-186-3p, hsa-miR-5680, hsa-miR-520a-5p, hsa-miR-339-5p, hsa-miR-502-5p, hsa-miR-500a-3p, hsa-miR-150-5p, hsa-miR-19a-5p, hsa-miR-95-5p, hsa-miR-122b-5p, hsa-miR-3920, hsa-miR-6738-3p, hsa-miR-548f-3p, hsa-miR-19b-3p, hsa-miR-525-5p, hsa-miR-6510-5p, hsa-miR-484, hsa-miR-6885-3p, hsa-miR-29b-3p, hsa-miR-4272, hsa-miR-216b-5p, hsa-miR-320a-3p, hsa-miR-2053, hsa-miR-19a-3p,
hsa-miR-4458, hsa-miR-6081, hsa-miR-196a-5p, hsa-miR-324-3p, hsa-miR-8063, hsa-miR-532-5p, hsa-miR-216a-5p, hsa-miR-1304-5p, hsa-miR-18a-3p, hsa-miR-6867-5p, hsa-miR-3161, hsa-miR-6514-3p, hsa-miR-466, hsa-miR-557, hsa-miR-92b-3p, hsa-miR-6077, hsa-miR-4789-5p, hsa-miR-4775, hsa-miR-6749-3p, hsa-miR-3150b-5p, hsa-miR-4677-5p, hsa-let-7e-5p, hsa-miR-29c-3p, hsa-miR-3163, hsa-miR-19b-2-5p,
hsa-miR-4639-3p, hsa-miR-6794-3p, hsa-miR-195-5p, hsa-miR-4732-3p, hsa-miR-6744-3p, hsa-miR-7-5p, hsa-miR-6507-5p, hsa-miR-200b-3p, hsa-miR-3941, hsa-miR-129-5p, hsa-miR-670-5p, hsa-miR-1912-3p, hsa-miR-4757-5p, hsa-miR-4727-5p, hsa-let-7g-5p, hsa-miR-3671, hsa-miR-6871-3p, hsa-miR-6740-3p, hsa-miR-190a-3p, hsa-miR-5692a, hsa-let-7b-5p, hsa-miR-6073, hsa-miR-142-3p, hsa-miR-429, hsa-miR-1277-5p,
hsa-miR-3912-5p, hsa-miR-648, hsa-miR-10a-5p, hsa-miR-4789-3p, hsa-let-7i-5p, hsa-miR-19b-1-5p, hsa-miR-548e-3p, hsa-miR-1913, hsa-miR-3150a-5p, hsa-miR-6831-5p, hsa-miR-32-3p, hsa-miR-6884-3p, hsa-miR-450b-5p, hsa-miR-4500, hsa-miR-4643, hsa-miR-22-3p, hsa-miR-125b-5p, hsa-miR-335-5p, hsa-let-7a-5p, hsa-miR-149-5p, hsa-miR-548ar-3p, hsa-miR-27b-3p, hsa-miR-4526, hsa-miR-4650-3p, hsa-miR-3120-5p,
hsa-miR-4668-5p, hsa-miR-603, hsa-miR-4762-5p, hsa-miR-92b-5p, hsa-miR-548az-3p, hsa-miR-6765-5p, hsa-miR-1470, hsa-miR-3660, hsa-miR-937-3p, hsa-miR-4454
